Organism: Homo sapiens
Source: ChEA3 tissue library, liver
Content: genes co-expressed with the factor in samples of this tissue

Co-expressed genes (300):
OR52N4, PCP4, TRBV23-1, MRPS18CP4, RPS15AP7, TRBV6-4, TRBV21-1, RP11-463C14.1, AC006335.2, MOB2, RP13-650G11.1, ISCA1P3, XRCC6P3, AC009133.23, RP11-68E19.1, CD300LG, TRGVA, CTD-2021A8.3, RP11-175B9.3, OR51E1, RPS29P20, DNAJB1P1, RP11-466C23.5, PLA2G12AP1, HIGD1C,
TRBV10-1, RANGRF, RAMP2, OLIG3, RP11-622A1.1, ATP5PDP2, SIT1, RP9P, RP11-345J4.6, RPL31P57, CSTL1, AK4P4, CTB-63M22.1, RP11-467I20.3, OTOA, RP11-62H7.2, ASB2, RP11-613M10.9, PSMC1P5, RPS26P3, CXorf65, SUB1P4, ARRDC5, TEX46, FAM204CP,
RP11-776A13.2, CTD-2550O8.7, RP11-307L3.2, PROKR2, DIABLO, RERGL, PABPC1P7, C19orf73, DDX28, AC096582.9, NXF1, FABP4, RHBDD2, KRTAP5-6, NT5CP1, CTD-3074O7.11, PIDD1, KB-1027C11.4, TRBV6-2, RPL3P10, TRAJ22, UBXN1, RP11-710M11.1, AL022345.10, FAAP20,
KCNU1, ZNF394, DGKZP1, INSRR, LIMD2, PDE6G, RP9, TAF6L, HABP4, AC079354.6, RPL3P4, IRF5, PPM1M, RP11-467H10.1, CCL11, SULT6B1, TRMU, LCN6, RP11-343B22.2, HMHB1, DYNC1I2P1, RPL13AP17, LDLRAD2, TTC21A, BATF,
PNKP, RP11-101E5.7, CEMP1, RP4-612B18.1, SERBP1P3, ZNF575, HSPE1P25, RP11-229M1.2, RP4-800M22.4, TNFRSF4, SLC16A11, AK4P2, AC110615.1, RHOG, TRBJ2-5, FAM167B, CCS, NPIPA3, AIP, FLT3LG, OTUB1, PIH1D1, CD6, RP11-407N8.4, TSPAN4,
RP11-159F24.2, CTB-47B8.1, GRAP, POMC, NPIPA2, ELOCP29, RPL9P29, PGAP2, ZNF474, ARMCX7P, AANAT, RBM4, TMEM179B, TBX10, AC092566.1, PPP1CA, TNFSF12, RP11-318A15.7, CEACAMP3, LRRC43, MAP4K1, TBC1D10C, RP11-309L24.6, RP11-51F16.8, TFEB,
ZAP70, NOP56P1, ZNF786, PRDX3P4, AC083822.2, MTATP6P26, RPS4XP3, RUFY4, OSGEP, RP4-655L22.4, CHIT1, RP11-290P14.2, CTD-2369P2.12, RBMXL2, RPL36AP13, RP11-108F13.2, LIN7B, EPS8L2, PSMB10, BACC1, CTD-2165H16.3, TMEM81, TRBV3-1, CALHM2, TRBJ2-6,
UNC93B8, ARL11, PRND, CLIC3, AC004066.2, CD72, SYTL1, TSSC4, PACRG, CIB3, EFHD2, RPL21P5, IZUMO4, RPUSD3, ZNHIT1, GPATCH1, RP11-481H12.1, RBP7, KLRC2, MYOM2, KRTAP5-3, CXCR5, RP11-152C15.1, RP11-172F4.2, HMGB3P24,
CCDC12, FHL3, PIP4P1, TAF1L, RP11-477G18.2, TRBV4-1, DECR2, RPS20P14, OR2B7P, SNRPCP14, RPL14P3, RPL34P27, RP11-133K1.1, RPS2P24, SLC25A35, RPP38, MRFAP1L1, PPP1R1B, IL18RAP, DDX39A, TMEM223, XTBD1, CHKB, TRAV13-2, GOLGA6L3P,
KBTBD2, GPIHBP1, RPL12P43, TRBV5-1, RPL7P19, RP11-467L13.4, OXLD1, RP11-10D7.5, AC068522.4, GZMM, STX4, RPL35P4, BTF3P8, IL2RG, TMC8, RP3-395C13.1, CLDND2, AC005776.1, METTL26, FCGR1CP, RP11-345J4.1, PFDN5, USP50, BRD9P2, TAS2R40,
HNRNPCP6, SUGCT, ATP6V1F, TPTE2P4, ENSAP2, IL33, RP11-57G10.1, WASHC1, FTLP15, NENF, TRIM60P19, TBCB, RP11-203I16.7, HOPX, PHF2, ZCWPW2, ARL4C, LCN10, DNAI7, CD300C, ZNF511, FRS3, SUB1P1, TCF7, RPL35AP31,
HLA-DMA, LSM2, CTD-3107M8.2, GZMH, GNLY, ELOCP21, RP11-1134I14.6, RP11-112N23.1, MTND2P6, TMEM109, THAP8, RPL9P5, RP11-119H12.1, GIMAP4, RPL7P13, SYS1-DBNDD2, HSPE1P7, ITGB7, SH2D2A, SNTG1, AC005019.2, PDE1B, ASB10, KIR2DS5, FGFBP2

Transcription factor: ASCL2 (achaete-scute family bHLH transcription factor 2)
